Organism: Bos taurus
Source: Gene Ontology annotations
Aspect: biological process
Evidence codes: IMP mutant phenotype

Genes annotated directly (1):
- GH1 (growth hormone 1): involved in, IMP (occurs in Leydig cell; occurs in spermatogonium) PMID:1591351

GO term: negative regulation of testosterone secretion
Any process that stops, prevents or reduces the frequency, rate or extent of testosterone secretion.
Identifier: GO:2000844
Parent terms: is a negative regulation of lipid transport; is a negative regulation of hormone secretion; is a regulation of testosterone secretion
Regulates: negatively regulates testosterone secretion
